sig
Homo sapiens, Harmonizome dataset GeneRIF Biological Term Annotations

Set type: biological term
Association: gene-biological term associations from literature-supported statements describing functions of genes
Measurement: association by literature curation

Genes (8):
BRCA2, BRCA1, CDKN2A, UBE2Q2, ACHE, ID1, KMT2A, ATM
